MP:0003917 increased kidney weight
Mus musculus, Enrichr library MGI Mammalian Phenotype 2017

Set type: genes associated with a phenotype

Genes (47):
Cys1, Gdnf, Gstk1, Klf3, Lyst, Abcc2, Invs, Rdh16, Hp, Bckdk, Pkd1, Zmpste24, Pkhd1, Ube2e2, Lep, Prep, Cxcr2, Ap4e1, Lrrk2, Alms1, Mgp, Atp12a, Hipk2, Pkd2, Marveld2,
Gstz1, Adamts1, Oca2, G6pc1, Whrn, Lhcgr, Xylt2, Plcb1, Lepr, Nek8, Ank1, Ppargc1a, Agt, Fabp2, Cdkn1b, Cyp11b1, Nphs1, Gdf15, Cav1, Agpat2, Nphp3, Faim2
